Organism: Homo sapiens
Source: Harmonizome dataset Pathway Commons Protein-Protein Interactions
Set type: interacting protein
Association: protein-protein associations from low-throughput or high-throughput protein-protein interaction data
Measurement: association by data aggregation

Genes (17):
- NBN (nibrin)
- RAD50 (RAD50 double strand break repair protein)
- RNF8 (ring finger protein 8)
- DDB1 (damage specific DNA binding protein 1)
- TP53BP1 (tumor protein p53 binding protein 1)
- ATR (ATR checkpoint kinase)
- MRE11 (MRE11 double strand break repair nuclease)
- HNF4A (hepatocyte nuclear factor 4 alpha)
- PSMD9 (proteasome 26S subunit, non-ATPase 9)
- FBXW7 (F-box and WD repeat domain containing 7)
- PRKDC (protein kinase, DNA-activated, catalytic subunit)
- BRCA1 (BRCA1 DNA repair associated)
- MDC1 (mediator of DNA damage checkpoint 1)
- H2AX (H2A.X variant histone)
- DDB2 (damage specific DNA binding protein 2)
- XRCC5 (X-ray repair cross complementing 5)
- ATM (ATM serine/threonine kinase)

Gene set: DCLRE1C
DNA cross-link repair 1C. This gene encodes a nuclear protein that is involved in V(D)J recombination and DNA repair. The encoded protein has single-strand-specific 5'-3' exonuclease activity; it also exhibits endonuclease activity on 5' and 3' overhangs and hairpins. The protein also functions in the regulation of the cell cycle in response to DNA damage. Mutations in this gene can cause Athabascan-type severe combined immunodeficiency (SCIDA) and Omenn syndrome. Alternative splicing results in multiple transcript variants. [provided by RefSeq, Jan 2014] (NCBI Entrez Gene Database, 64421)
Link: http://www.ncbi.nlm.nih.gov/gene/64421
